# GSK978744A

Organism: Homo sapiens
Source: Probes & Drugs

Targets (19):
- PLK1 (polo like kinase 1): inhibitor; biochemical pActivity 7.45; cellular pActivity 9.0
- SMG1 (SMG1 nonsense mediated mRNA decay associated PI3K related kinase): inhibitor; biochemical pActivity 5.7
- RIOK2 (RIO kinase 2): inhibitor; biochemical pActivity 5.79
- MDN1 (midasin AAA ATPase 1): inhibitor; biochemical pActivity 5.76
- DYRK1A (dual specificity tyrosine phosphorylation regulated kinase 1A): inhibitor; biochemical pActivity 5.64
- CSNK1A1 (casein kinase 1 alpha 1): inhibitor; biochemical pActivity 5.73
- VDAC3 (voltage dependent anion channel 3): inhibitor; biochemical pActivity 7.03
- GRK2 (G protein-coupled receptor kinase 2): inhibitor; biochemical pActivity 5.88
- COQ8A (coenzyme Q8A): inhibitor; biochemical pActivity 6.16
- ILK (integrin linked kinase): inhibitor; biochemical pActivity 5.98
- STK10 (serine/threonine kinase 10): inhibitor; biochemical pActivity 5.86
- PIK3C3 (phosphatidylinositol 3-kinase catalytic subunit type 3): inhibitor; biochemical pActivity 5.79
- PLK3 (polo like kinase 3): cellular pActivity 7.21
- MAP2K2 (mitogen-activated protein kinase kinase 2): inhibitor; biochemical pActivity 6.91
- MAP3K1 (mitogen-activated protein kinase kinase kinase 1): inhibitor; biochemical pActivity 5.7
- PSMC3 (proteasome 26S subunit, ATPase 3): inhibitor; biochemical pActivity 5.65
- NNT (nicotinamide nucleotide transhydrogenase): inhibitor; biochemical pActivity 6.92
- NQO1 (NAD(P)H quinone dehydrogenase 1): inhibitor; biochemical pActivity 7.0
- AKT1 (AKT serine/threonine kinase 1): inhibitor; biochemical pActivity 5.66
